# Neutrophil, Embryo

Organism: Mus musculus
Source: CellMarker 2.0
Tissue: Embryo
Condition: normal

Marker genes (2):
- Ngp (neutrophilic granule protein): experiment (PMID 30787437)
- S100a8 (S100 calcium binding protein A8 (calgranulin A)): experiment (PMID 30787437)

Cell Ontology: CL:0000775
Papers: The single-cell transcriptional landscape of mammalian organogenesis. Nature 2019 (PMID 30787437)
